Organism: Mus musculus
Source: miEAA, miRPathDB GO Biological process mature

microRNAs (9):
mmu-miR-133b-3p, mmu-miR-466c-5p, mmu-miR-466b-5p, mmu-miR-135b-5p, mmu-miR-206-3p, mmu-miR-466o-5p, mmu-miR-3073a-3p, mmu-miR-186-5p, mmu-miR-1a-3p

microRNA set: regulation of signaling
